GO term: cardiac Troponin complex
Species: Rattus norvegicus
Database: Gene Ontology annotations
Description: A complex of accessory proteins (cardiac troponin T, cardiac troponin I and cardiac troponin C) found associated with actin in cardiac muscle thin filaments; involved in calcium regulation important for muscle contraction.
Identifier: GO:1990584
Parent terms: is a troponin complex
Aspect: cellular component
Evidence codes: IEA electronic annotation; ISO sequence orthology

Genes annotated directly (3):
- Tnnc1 (troponin C1, slow skeletal and cardiac type): part of, IEA; ISO
- Tnni3 (troponin I3, cardiac type): part of, IEA; ISO
- Tnnt2 (troponin T2, cardiac type): part of, ISO
